Klf4 (Kruppel-like transcription factor 4 (gut)) (part 1 of 8)
Mus musculus, UniBind robust binding sites

Method: ChIP-seq peaks with a well-placed motif match, within 1000 bases of a transcription start site; from most of the collection's experiments

Genes with a site, most supported first (20674):
Dst, Eif4e2, D2hgdh, Ddx59, 9230116N13Rik, D730003I15Rik, Psap, Arid5b, Abca7, Rtn4, Usp22, Ndel1, Mnt, Tmc6, Lgals8, Lgals3, Fbxl3, Rangap1, Prkag1, Tuba1c, Larp4, ENSMUSG00000100084, Crebrf, Myl12b, Thoc1,
Cyb5a, Ppp1r14b, Slc3a2, Sgms1, Add3, Ablim1, Chp1, Exd1, Dtd1, Ccnl1, Gm37305, S100a3, Nras, Sh3glb1, Spata1, Gng5, Ebna1bp2, Cfap57, Wasf2, Gm9768, ENSMUSG00000106269, Camkk2, Gm43684, Vkorc1l1, Abhd11,
Tmem209, Ssmem1, Tead4, Leng8, D030047H15Rik, Epn1, 1700020L13Rik, Wdr62, Klf13, Iqgap1, Wdr73, ENSMUSG00000053081, Usp31, Zfp747, Gatad2a, Large1, Dnajb1, Aktip, Matcap1, ENSMUSG00000110611, Ist1, Cspp1, Hs6st1, Tmem131, Map4k4,
Nabp1, Hspd1, Hspe1, Cyp20a1, Raph1, Agfg1, ENSMUSG00000093782, Lrrfip1, Hdac4, Hdlbp, Septin2, Sept2, Farp2, Ing5, Ralb, Elk4, Gm25336, Fam20b, Zbtb37, Gas5, Gm26224, Tiprl, Aldh9a1, Cox20, ENSMUSG00000086350,
Drc8, Ahctf1, ENSMUSG00000073486, Psen2, Gm31728, Sde2, Degs1, Lpgat1, Slc30a1, Epb41l2, Rwdd1, Ranbp2, Septin10, Sowahc, Sirt1, Prmt2, Trappc10, Hacl2, Polr2e, Gamt, Klf16, Mob3a, Izumo4, ENSMUSG00000054027, Rassf3,
Stat2, Pym1, Slc35e4, Castor1, Ccm2, Gm24000, Actr2, Rab1a, Sertad2, Zfp62, Mgat1, ENSMUSG00000093006, Aff4, Pemt, Ubb, ENSMUSG00000087120, Pmp22, Polr2a, Flot2, Traf4, Tlcd1, Rffl, Usp32, Spag9, Nfe2l1,
Arhgap23, Mien1, Gm12352, Rara, Eif1, Ddx42, Ccdc47, Polg2, Gna13, Gm11696, Srsf2, Mfsd11, Sec14l1, Septin9, Birc5, Alyref, Anapc11, Tbcd, Klf11, Ifrd1, Gm7008, Mir1938, Nfkbia, Gm527, ENSMUSG00000099250,
ENSMUSG00000105145, ENSMUSG00000105398, Jkamp, L3hypdh, Dhrs7, Ppm1a, Susd6, Gm47941, Syne3, Dync1h1, Gm35558, Hsp90aa1, Cdc42bpb, Inf2, Cdca4, Gli3, ENSMUSG00000097806, Mplkip, Sugct, Rala, ENSMUSG00000113528, H1f2, BC005537, Riok1, Cage1,
Hivep1, Rnf44, Grk6, ENSMUSG00000021557, ENSMUSG00000114526, Naa35, Zfp367, Ptdss1, Mterf3, Tent4a, Ice1, Trip13, Brd9, Cast, Tmem161b, A230107N01Rik, Tent2, F2rl1, Tasor, Ankrd28, Anxa8, Lats2, Gm49361, Micu2, ENSMUSG00000097303,
Polr3d, Mir320, Stk24, Mtmr12, Gm34529, Klf10, Tmem65, ENSMUSG00000116498, Cyrib, Ndrg1, ENSMUSG00000091412, Tigd5, Plec, Foxred2, Micall1, Rbx1, Tob2, Gm49476, Smdt1, Rhebl1, Tuba1b, ENSMUSG00000116223, Rarg, Calcoco1, Zc3h7a,
Cpped1, Mpv17l, Pdxdc1, Marf1, Fgd4, A230028O05Rik, Senp5, Cd80, Timmdc1, Son, Gart, Donson, Gm10785, Cryzl1, Itsn1, Dop1b, Morc3, ENSMUSG00000116927, Sft2d1, 4930506C21Rik, Gm49987, Wtap, ENSMUSG00000085705, Afdn, Amdhd2,
Stub1, Fam234a, Dusp1, Wdr4, Gm50103, Wiz, ENSMUSG00000084600, Zfp414, Rab5a, Alkbh7, Slc25a23, Vapa, Ralbp1, Wdr43, ENSMUSG00000117637, Atl2, ENSMUSG00000117361, Arhgap12, Epc1, Rock1, Osbpl1a, Trappc8, Mapre2, Ctnna1, Diaph1,
Prelid2, Ccdc112, Eif1a, Lmnb1, Prrc1, Seh1l, Gm26910, Tcf4, Mbd2, Acaa2, ENSMUSG00000088689, Gm23119, LOC132660285, Drap1, AI837181, Cfl1, Arl2, Ppp2r5b, Esrra, Atl3, Ubxn1, Tmem216, Tkfc, Ddb1, Fam111a,
Apba1, Tjp2, Exoc6, Tbc1d12, Avpi1, Sfxn3, Pprc1, Nt5c2, 4930449E18Rik, Otud1, Setx, Sptan1, Ass1, Gsn, Pdk1, Sp3os, Katnbl1, Cdan1, Ciao1, Tmem127, Dnaaf9, Kif16b, Kif16bos, Fkbp1a, ENSMUSG00000087433,
Asxl1, 2500004C02Rik, E2f1, Src, Serinc3, 0610039K10Rik, Ywhab, Atp9a, Atp5f1e, Gm43672, Zfp639, Fxr1, Gm43077, Anxa5, 1810062G17Rik, Mir7009, Elf2, Commd2, Cks1b, Shc1, Tpm3, S100a11, ENSMUSG00000087610, Prkab2, Igsf3,
Dennd2c, Lrif1, Ampd2, Ube2d3, 4930539J05Rik, Rap1gds1, Pdlim5, Pdp1, 1700123M08Rik, Atosb, Rusc2, Rnf38, Ptbp3, ENSMUSG00000046145, Patj, Ttc4, Lrrc42, Ift25, Czib, Cc2d1b, Gm12743, Cdkn2c, Btbd19, Zmym6, Stmn1,
ENSMUSG00000092812, Ldlrap1, ENSMUSG00000101493, Crocc, Klhl21, Acot7, Tprg1l, Rer1, Morn1, Abcb8, Prkag2, Nrbp1, Gm9970, Ppp1cb, Gm43312, Fam193a, Add1, Mir7036b, Cpeb2, Klf3, ENSMUSG00000106205, Smim14, Gm43552, ENSMUSG00000107195, Aasdh,
Ythdc1, Anxa3, Hnrnpd, Fbrsl1, Gm42596, Tpst2, Sart3, Iscu, Coro1c, Fbxw8, Atxn2, Ppp1cc, Tmem120b, Kntc1, Rsrc2, Stx2, Psph, Cct6a, Limk1, Por, Tmem120a, Ssc4d, Gnb2, Epo, Nyap1,
Sun1, Chst12, Radil, Fbxl18, Actb, Rac1, Smurf1, Zfp655, Usp12, ENSMUSG00000104845, Uspl1, Mm2pr, B3glct, ENSMUSG00000097321, Calu, Zc3hav1, Osbpl3, Skap2, Gm44077, Kbtbd2, ENSMUSG00000108080, Krcc1, Chmp3, ENSMUSG00000107406, Tmsb10,
Pole4, Nagk, Txnrd3, Xpc, Lsm3, Crbn, Tada3, Arpc4, Sec13, Erc1, Nop2, Gprc5a, Fiz1, Zfp524, Gm44973, Zfp784, Chmp2a, Ccdc9, Vasp, Gemin7, Clptm1, Cic, Prx, ENSMUSG00000087371, Hnrnpl,
Usf2, ENSMUSG00000097750, Garre1, Cebpg, ENSMUSG00000108333, 1700028J19Rik, 2410002F23Rik, Gm28496, Scaf1, Pih1d1, Aldh16a1, Gys1, Ruvbl2, Sphk2, Rpl18, Cyfip1, Abhd2, ENSMUSG00000108387, Fah, Ddias, Prcp, Inppl1, Rhog, Wee1, Ctr9,
Far1, Bcl7c, Mir762, Fus, Efnb2, ENSMUSG00000040467, Ppp2cb, Gsr, Gm38414, Palld, Armc6, Sugp2, Homer3, Calr, ENSMUSG00000087685, Lonp2, Nup93, Dok4, Ciao2b, B3gnt9, Ctcf, Sntb2, Fbxo31, Tubb3, Pard3,
Itgb1, Tmem123, Ldlr, ENSMUSG00000097155, Herpud2, Gm29642, Zbtb44, Rpusd4, Sir2l1, Msantd2, Tbrg1, Usp2, Cbl, Phldb1, ENSMUSG00000110773, Kmt2a, Ube4a, Fdxacb1, Cfap68, Etfa, Arih1, Rab11a, Parp16, Tmod3, Lrrc1,
ENSMUSG00000099094, Syncrip, Cdv3, Tex264, Ifrd2, Gm16343, Gpx1, Gm37401, Qrich1, Ndufaf3, ENSMUSG00000103103, Setd2, Oxsr1, Ctnnb1, Bcap31, Abcd1, Flna, ENSMUSG00000097797, Mybl1, Arfgef1, Ncoa2, Phf3, Cnnm4, Unc50, Coa5,
Rnf149, Myo1b, Gls, Nemp2, Mob4, Kctd18, Tmem237, ENSMUSG00000097573, Abi2, Ccnyl1, 2810408I11Rik, Bard1, Atic, Zfp142, Bcs1l, Zfand2b, Stk11ip, Ptma, Arl4c, Mir149, ENSMUSG00000101995, Thap4, Atg4b, Zcchc2, Gm7160,
Ccnt2, 2900009J06Rik, Gm37368, Cyb5r1, Rabif, Tpr, Odr4, Rgl1, Glul, Teddm2, Mir8114, Sft2d2, Mpzl1, Pou2f1, Gm26665, Uck2, ENSMUSG00000102909, Uap1, Gm37748, B4galt3, Tagln2, Cfap45, Opn3, Chml, Cep170,
Sdccag8, Acbd3, Nvl, Cnih4, Nenf, 1700034H15Rik, Mthfd1l, Zbtb2, Fbxo5, Lats1, Cited2, Bclaf1, ENSMUSG00000069713, Cenpw, Fyn, Tbc1d32, Serinc1, Lims1, Micu1, Vps26a, Herc4, ENSMUSG00000045391, Snrpd3, Gucd1, Smarcb1,
Col6a2, Ptbp1, Arid3a, ENSMUSG00000095615, Csnk1g2, Nuak1, Gm47962, Polr3b, ENSMUSG00000097309, Prdm4, Tbc1d15, Rap1b, Srgap1, Mon2, Cdk4, Mars1, Nxph4, Limk2, Ppia, Cobl, Lgalsl, Gm12037, B3gnt2, Cct4, Usp34,
Gm8098, Rhbdf1, Mgat4b, Hnrnph1, Phykpl, Ppp2ca, Cdc42se2, Anxa6, Gm2a, Rnf187, Iba57, Llgl1, Aldh3a2, Hs3st3a1, Plscr3, Txndc17, 4933427D14Rik, Gm57849, Ube2g1, Tlcd3a, Trp53i13, Ift20, Tnfaip1, Lyrm9, Myo1d,
Ggnbp2, Cltc, Nme1, Nme1-nme2, Ube2z, Hoxb9, Mllt6, Pcgf2, Pip4k2b, Mir8102, Erbb2, Gm12359, Casc3, Nkiras2, Tmem106a, Dusp3, Cfap97d1, Atxn7l3, Fzd2, Strada, Tex2, Grb2, Wbp2, Rhbdf2, Gm11724,
Gm11766, Faap100, Mafg, Rac3, Rhob, Rock2, Adam17, Gm49586, Ywhaq, Gm4419, Sypl1, 4933406C10Rik, Arl4a, Arl4aos, 1700031P21Rik, ENSMUSG00000064663, Pcnx4, Gm11042, ENSMUSG00000113031, Srsf5, ENSMUSG00000112880, Angel1, Gtf2a1, Gm10433, Gm48296,
Calm1, Zfp839, Klc1, Siva1, Btbd6, Pacs2, Nqo2, Gcnt2, Mcur1, ENSMUSG00000097375, Rab24, Cdc14b, 1810034E14Rik, Zfp708, Arrdc3, ENSMUSG00000089827, Polr3g, Rasa1, Tnpo1, Cdk7, Nln, Sgtb, Zswim6, Arl15, Hmgcs1,
Zbtb35, Flnb, Kat6b, Dennd6a, Appl1, Tkt, Prkcd, Pbrm1, Gnl3, Mapk1ip1l, ENSMUSG00000114977, ENSMUSG00000102151, Trim35, 1700001G11Rik, Rb1, Itm2b, Tsc22d1, Mir5130, Kctd12, Dzip1, Rap2a, Farp1, Rimoc1, Gm2093, Prkaa1,
Dnajc21, Rrm2b, ENSMUSG00000115249, Azin1, Gm49077, 9130401M01Rik, ENSMUSG00000116289, Zfat, Zfp41, Eef1d, Nrbp2, Myh9, Tst, Mpst, Atf4, Aco2, Phf5a, Srebf2, Plxnb2, Ncaph2, Lmf2, Sco2, Slc38a2, Rapgef3, 1700120C14Rik,
Mcrs1, Smarcd1, Tmdd1, Acvr1b, Eif4b, Spryd3, Adcy9, A930007A09Rik, Mir484, Abcc5, Eif2b5, Vps8, Pak2, Snx4, Hspbap1, Cox17, ENSMUSG00000095464, Adprh, ENSMUSG00000097576, 4932412D23Rik, Nectin3, Cblb, Zbtb11, Tfg, Gbe1,
Cxadr, Bach1, Paxbp1, 4931406G06Rik, Ifnar2, Ifnar1, Rcan1, Pkmyt1, E4f1, Hagh, Fahd1, Cramp1, Ift140, Unkl, Ergic1, Atp6v0e, Phf1, Itpr3, Lemd2, ENSMUSG00000117575, Btbd9, Gm50240, U2af1, Enpp4, Supt3,
Hsp90ab1, Mrpl14, Tmem63b, Tjap1, Zfp318, Frs3, Gm21981, Tfeb, Sh3gl1, Ubxn6, Uhrf1, ENSMUSG00000117335, Arhgap28, Ypel5, Map4k3, ENSMUSG00000054957, Foxn2, Zfp438, Impact, Tpgs2, AW554918, Epb41l4a, Gm41693, Gnpda1, Fem1c,
Tmed7, Synpo, Nedd4l, Tubb6, Mex3c, Smad2, Epg5, Adnp2, Naa12, Txnl4a, Ctdp1, Gm50209, Rce1, Rin1, Pacs1, Mus81, ENSMUSG00000117966, Fkbp2, Mark2, Zfta, B3gat3, Rab3il1, Zng1, Brd10, Gm50373,
Slc35g1, Hps6, Nfkb2, Sfr1, Smndc1, ENSMUSG00000117768, Shoc2, Bbip1, Dennd10, Nmt2, Camk1d, Vim, Arl5b, Nsun6, ENSMUSG00000086340, 4930426L09Rik, Pip4k2a, Arhgap21, Mastl, Ehmt1, Tubb4b, Anapc2, Ssna1, Camsap1, Qsox2,
Inpp5e, Rapgef1, Ptpa, Abl1, Bbln, Lrsam1, Rpl12, Zbtb6, Qtman, Arl6ip6, Prpf40a, Marchf7, Wipf1, Atf2, Lnpk, ENSMUSG00000087205, Arhgap1, Zfp408, Cd82, Qser1, Rcn1, Slc12a6, ENSMUSG00000096764, Tyro3, Serf2,
Trpm7, Ncaph, Zc3h6, Gm10762, Dstn, Kat14, Pet117, Xrn2, Cst3, Nsfl1c, Mapre1, Dhx35, Oser1, ENSMUSG00000099632, Pcif1, Znfx1, Zfas1, Gm25878, ENSMUSG00000098430, Gm52960, Rtf2, LOC118568483, Stx16, Hps3, Prkci,
Skil, Ccna2, Ankrd50, Siah2, 4930593A02Rik, Trim59, Fhdc1, Fbxw7, Lmna, S100a6, Them4, Otud7b, Pias3, Bcl9, Notch2, Sike1, Dram2, Cept1, Stxbp3, Gclm, C230031I18Rik, Adh5, Metap1, Pkn2, Gm43646,
9530052C20Rik, Plekhf2, Dpy19l4, Pnrc1, Bag1, Chmp5, Ubap2, Tdrd7, Trmo, Fsd1l, Ctnnal1, Tmem245, Ptpn3, Txn1, Snapc3, Dock7, Leprot, Mier1, Dnai4, Zyg11b, Osbpl9, Spata6, Cmpk1, Zfp69, Cap1,
Pabpc4, Akirin1, Mrps15, Mnmip1, Tmem35b, Trnau1ap, Ahdc1, Map3k6, Pdik1l, Pafah2, Maco1, Tmem50a, ENSMUSG00000066178, Hp1bp3, ENSMUSG00000103366, Ddi2, Casp9, Faap20, Krit1, Ankib1, Gm29254, Fastk, Agap3, ENSMUSG00000104190, Nub1,
1700096K18Rik, Selenoi, Ywhah, Ctbp1, Slbp, ENSMUSG00000106834, Afap1, D5Ertd579e, Lap3, Rell1, Rfc1, Ugdh, Atp10d, Sgcb, Gm43799, Rest, Cox18, Mthfd2l, Nup54, Mtf2, Gtpbp6, Golga3, ENSMUSG00000086247, ENSMUSG00000105735, Kctd10,
Ube3b, Taok3, Pheta1, ENSMUSG00000104719, Anapc5, Aacs, Ran, Rabgef1, Gm42882, Gtf2ird1, ENSMUSG00000090873, Pdgfa, Adap1, Mad1l1, Snx8, Sdk1, Rbakdn, Bri3, Arpc1b, Rpl21, Tmem168, Tes, Gm15473, Capza2, Snd1,
Impdh1, Smkr-ps, Nup205, Stmp1, Mrps33, Zfp777, ENSMUSG00000092928, Pals2, Cycs, 5430402O13Rik, Snx10, Mturn, Gm28402, Lancl2, Mir8112, Rnf103, Immt, Gm44771, Mrpl19, Bola3, Exoc6b, Abtb1, Gm15612, ENSMUSG00000097693, 1810044D09Rik,
Nr2c2, ENSMUSG00000045095, Rybp, Mtmr14, Hnrnpf, Ptms, Parp11, ENSMUSG00000107946, Crebl2, C2cd5, Caprin2, Tsen34, Mboat7, Zfp628, Zfp865, Zfp28, Trim28, Ube2m, Ehd2, Zc3h4, Opa3, Nectin2, Gm16174, Itpkc, Sertad1,
Dyrk1b, Plekhg2, Yif1b, Capns1, Klk10, Dkkl1, Rgma, Gm44686, Zfp710, Prc1, Zfand6, 2610206C17Rik, Pcf11, Pgm2l1, Gm34821, Fam168a, Sbf2, Tead1, ENSMUSG00000085945, Eef2k, Slc68a2, Cdr2, Xpo6, Mapk3, Maz,
Gm39090, Fgfr2, 2310057M21Rik, Ctbp2, Dhx32, Fank1, Pgghg, Mir210, Rplp2, Cd151, Gm10575, R74862, Cdkn1c, Upf3a, Champ1, Letm2, ENSMUSG00000043794, Erlin2, Eif4ebp1, Cenpu, Clcn3, Gm45546, Jund, Map1s, Dda1,
Mmaa, ENSMUSG00000097174, Otud4, Nacc1, Rnaseh2a, ENSMUSG00000118643, Hook2, Fbxw9, A230103J11Rik, Crnde, Mt2, Arl2bp, Setd6, Cbfb, Tradd, Fbxl8, Tppp3, Nfatc3, Chtf8, Phlpp2, Gm17344, Wdr59, Cmip, Map1lc3b, Rnf166,
Ctu2, Spg7, Afg3l1, Birc2, Fbxl12, Ubl5, Kri1, Carm1, Kank2, Rab3d, Prdm10, 4930517E14Rik, C2cd2l, Bcl9l, Usp28, Ttc12, Nrg4, Cox5a, Stoml1, Parp6, Pkm, Rbpms2, Tpm1, Gtf2a2, Mindy2,
Nedd4, Mapk6, 4933433G15Rik, Eef1a1, Cd109, Cdc50a, 4930429F24Rik, Snx14, Snhg5, Msl2, Dnajc13, Rbm15b, Usp4, Lamb2, Cmtm7, Gpd1l, Ctdspl, Gm2415, Plp2, 5730405O15Rik, Uba1, Acot9, Pdha1, Rab23, Inpp4a,
ENSMUSG00000102231, Tsga10, Gm26805, Rev1, Nab1, Trak2, Stradb, Fam117b, Nbeal1, Fzd5, Plekhm3, Idh1, Ctdsp1, Slc4a3, Cul3, Trip12, Fbxo36, Cab39, Agap1, Ift54, Dusp28, Mapkapk2, Nucks1, Nuak2, Ppp1r15b,
Gm26616, Adipor1, Nav1, Tsen15, Arpc5, Lamc1, Tada1, Pogk, Mgst3, Usf1, Adss2, ENSMUSG00000102234, Iars2, Gm37785, Ptpn14, Plekhg1, Pcmt1, Ginm1, B430219N15Rik, Tab2, Fbxo30, ENSMUSG00000097007, Stx11, Hebp2, Ifngr1,
Mettl24, Cd164, Sesn1, Afg1l, Ascc3, Anapc16, Ascc1, Sar1a, ENSMUSG00000112581, Hk1, Hk1os, Hnrnph3, Pbld2, Cdk1, Ube2d1, Pofut2, Gm10941, Cdc34, Rnf126, Cbarp, Rps15, Dohh, Hcfc2, Nfyb, Ckap4,
Tmpo, ENSMUSG00000090159, Ube2n, Eea1, Atp2b1, Gm15666, Csrp2, Zdhhc17, Arhgef25, Mbd6, ENSMUSG00000092593, ENSMUSG00000098057, ENSMUSG00000040195, Gm29585, Rpl41, Cdk2, Cd63, Dbnl, Fam161a, Xpo1, Ahsa2, 1700030C12Rik, Gm47279, Pus10, Pex13,
Papolg, ENSMUSG00000084769, Ccdc88a, Sptbn1, Stk10, Pank3, Wwc1, Rapgef6, Zfp672, Gm45605, Mapk7, Specc1, Lrrc75a, Mmgt2, Usp43, ENSMUSG00000055134, Nlgn2, Crk, Cpd, Taok1, Phf12, Myo19, Pigw, Tom1l1, Tob1,
Lrrc59, Kat7, Gm11520, Snx11, Snora21, Rpl23, Fbxo47, Gm11630, Krt19, Cnp, Dnajc7, ENSMUSG00000065767, Rdm1, Hexim2, Cdc27, Myl4, Taco1, ENSMUSG00000085255, Smarcd2, Nol11, Prkar1a, Ttyh2, Unc13d, Tnrc6c, Mir1932,
Aspscr1, Gps1, Rfng, Ogfod3, Hexd, Metrnl, Rab10, Smc6, Gen1, Slc66a3, Odc1, Asap2, Dus4l, Cog5, Nampt, Crppa, ENSMUSG00000091007, Pnpla8, Gm47096, Heatr5a, Snx6, Cfl2, ENSMUSG00000113209, Brms1l, Trappc6b,
Fkbp3, Sav1, Pygl, F730035M05Rik, Mnat1, Syne2, Fntb, Max, Gm30025, Psen1, Ift43, Gstz1, Pomt2, Atxn3, Btbd7, Ppp1r13b, Cep170b, ENSMUSG00000113830, Esyt2, Gm48079, Ncapg2, D430020J02Rik, Ptprn2, Gdi2, Cdk13,
Stard3nl, Gm42683, ENSMUSG00000113440, E2f3, Mboat1, Dusp22, Serpinb6a, Ripk1, Tubb2a, Gm29458, Bloc1s5, Gm47400, Gm47509, ENSMUSG00000114662, Pak1ip1, A730081D07Rik, Fbxw17, Syk, Cltb, Tspan17, Nsd1, Mxd3, Kif27, Zfp273, Mblac2,
Ccnh, ENSMUSG00000089940, Hmgcr, Pik3r1, Kif2a, 3830408C21Rik, Plk2, Gpbp1, Cep15, Gm49355, Il3ra, Gm48860, Nr1d2, Nid2, Ppp3cb, 1810062O18Rik, A430057M04Rik, Zcchc24, Selenok, Mapk8, Glud1, Tspan14, Ero1a, Naa30, Tep1,
Gm26782, Rnase4, Ang, Ppp1r3e, Il17d, Nup58, Spryd7, Trim13, Fdft1, Kctd9, Tpt1, Gm4285, Dgkh, Elf1, Sugt1, Klf12, Dock9, Myo10, Retreg1, Zfp622, Rnf19a, Pabpc1, Ubr5, Eif3e, Ccn3,
Asap1, Zfp707, ENSMUSG00000116120, Sack1h, Scrib, Rbfox2, Nol12, Triobp, Adsl, Pheta2, Pacsin2, Ano6, ENSMUSG00000097643, Gm49173, Scaf11, Cers5, Letmd1, ENSMUSG00000097827, Nr4a1, Prr13, Cbx5, Carhsp1, Txndc11, Ntan1, ENSMUSG00000099314,
Ccdc116, Ydjc, Snap29, Pi4ka, Klhl24, Abcf3, Gm15760, Eif4g1, Fam131a, Igf2bp2, Ppp1r2, Rnf168, Slc12a8, Heg1, Kpna1, ENSMUSG00000086324, Gsk3b, Cd47, Nfkbiz, ENSMUSG00000102101, Arl13b, Zfp654, Cggbp1, Synj1, Ezr,
ENSMUSG00000023809, Mpc1, Riok2, Gm53028, Lnpep, Kctd5, Ccnf, Rab40c, Neurl1b, Gm26885, Pim1, Gm50017, Pknox1, ENSMUSG00000093323, Pdxk-ps, Akap8, Cenpq, Mmut, Mad2l1bp, Cul7, Mea1, Klhdc3, Ccnd3, Dazl, Nrtn,
Fer, A930002H24Rik, Twsg1, Ankrd12, Dpy30, Spast, Arhgef33, ENSMUSG00000117446, Svil, Gm49970, Rnf138, Zfp397, Apc, Reep5, Hspa9, Rnf14, Trim36, ENSMUSG00000103616, Phax, Aldh7a1, Rbm22, Nars1, Rnmt, Mims1, Cxxc1,
Slc66a2, Cndp2, Lrfn4, Ap5b1, ENSMUSG00000043488, Neat1, ENSMUSG00000098986, Cdc42ep2, Pola2, Snx15, Rps6ka4, Gpr137, Bad, Uqcc3, Eml3, Rom1, Dtx4, Fxn, Pcgf5, Pdlim1, Mms19, Ubtd1, Dnmbp, Lzts2, Npm3,
Gm15491, Sh3pxd2a, Xpnpep1, Dclre1a, Nhlrc2, Fhip2a, B230217O12Rik, Cacul1, Fam171a1, Pdss1, ENSMUSG00000069136, Arrdc1, Agpat2, Brd3, Gle1, Set, Tbc1d13, Phyhd1, Fubp3, Slc25a25, Gpd2, ENSMUSG00000054181, Acvr1, Upp2, Rbms1,
Ttc21b, Ubr3, ENSMUSG00000064263, Itga6, Ola1, Agps, Itprid2, Serping1, Mtch2, Ldlrad3, Trim44, Cdin1, Gm13977, Ino80, Mga, Tmem87b, Ttl, ENSMUSG00000087151, Slc20a1, Gm56350, Lzts3, Atrn, ENSMUSG00000085566, Ovol2, ENSMUSG00000084837,
Csnk2a1, Mmp24os1, Phf20, Tgif2, 5730471H19Rik, Plcg1, Srsf6, Sdc4, Snx21, Elmo2, Ncoa3, Gm11464, Kcnb1, 1110018N20Rik, Zfp217, Rbm38, Gnas, Lsm14b, Mrgbp, Tcfl5, Rtel1, Tpd52l2, Zc2hc1a, Fabp5, Ca13,
Tbl1xr1, Gnb4, Ttc14, Hspa4l, Plk4, Pgrmc2, Dclk1, Rapgef2, 6430573P05Rik, Trim2, Naxe, Entrep3, ENSMUSG00000086718, Gm15417, Pygo2, Prune1, Cers2, ENSMUSG00000093424, Wars2, Slc16a1, Rhoc, Gnai3, Sars1, Frrs1, Alg14,
Camk2d, Fam241a, Hadh, Ddit4l, Bcl10, Syde2, Prkacb, Acadm, Rps20, Gm24016, Plag1, Chchd7, Sdcbp, Triqk, Ndufaf4, B4galt1, Ube2r2, Zbtb5, 1700055D18Rik, Dcaf10, Nipsnap3b, Nfib, Fggy, Cpt2, Rnf11,
Nsun4, Akr1a1, Prdx1, Hectd3, B4galt2, Gm12841, Foxo6, Bmp8a, Mycbp, Thrap3, Ago3, Ago1, Fam76a, Pigv, Mtfr1l, Rsrp1, Clic4, Rcan3, Eloa, Cdc42, Capzb, Tmem51os1, Lzic, Nmnat1, Phf13,
Gnb1, 9430015G10Rik, Agrn, Noc2l, Abcb1b, Gm5106, Dmtf1, Pus7, Rheb, Kmt2c, Lmbr1, ENSMUSG00000097561, Slc5a6, Atraid, Nop14, Grk4, Pgm2, Tbc1d1, N4bp2, ENSMUSG00000106978, Apbb2, Usp46, Snora26, Dancr, Gm43416,
Tmem165, Ppat, Paics, Rufy3, Cdkl2, Sec31a, Gpat3, 1700016H13Rik, Pcgf3, Tmem175, Gak, Pus1, Gm26953, ENSMUSG00000098395, ENSMUSG00000081282, Ddx54, Rita1, Hectd4, Sh2b3, Kdm2b, AI480526, Ccdc92, Zfp664, Ubc, Gm10382,
Nipsnap2, Sumf2, Nupr2, Ndufa12-ps, Clip2, Gm42884, Bcl7b, Baz1b, Ywhag, Gm43012, Pop7, 9130604C24Rik, Mepce, Cops6, Dnaaf5, Get4, Zfand2a, Gna12, Ap5z1, Ints15, Gm42501, Usp42, Baiap2l1, Dmrt1i, Slc7a1,
Tex26, Asns, Met, Copg2, ENSMUSG00000085321, D630045J12Rik, Luc7l2, Trbv31, Tpk1, Zfp775, Hnrnpa2b1, Cbx3, Fkbp9, Gng12, ENSMUSG00000053442, Capg, Tgoln1, Smyd5, Dusp11, 4930553P18Rik, Gmcl1, Gm44036, Rab43, Slc41a3, Iqsec1,
Lrig1, Eogt, Gm44065, Tatdn2, Marchf8, Gm44957, Gm43863, Phc1, Cops7a, Tigar, Gpr19, 2810454H06Rik, Plekha5, Pyroxd1, Ttyh1, Hspbp1, Rps5, Sae1, Eml2, Mir330, Clasrp, Relb, Rps19, Erf, Numbl,
Sertad3, Timm50, Zfp36, Samd4b, Fbxo27, Actn4, Catsperg1, Zfp82, Chst8, Emc10, Garin5a, ENSMUSG00000074141, Ptov1, Prmt1, Tead2, Uevld, Zdhhc13, Mphosph10, Mcee, Chsy1, A730056A06Rik, Unc45a, Fes, Ramac, Tlnrd1,
Picalm, 2310010J17Rik, Pak1, Cavin3, Gm45667, Rras2, Thumpd1, Zfp553, Zfp688, Orai3, Prss36, Edrf1, Pwwp2b, Inpp5a, Echs1, Gatd1, Cd81, Nap1l4, Dhcr7, Pnpla6, Map2k7, Gm49320, Snapc2, Ctxn1, Ing1,
Ankrd10, Mir7238, Mcph1, 2610005L07Rik, Ddhd2, Gm17484, Lsm1, Bag4, Rnf170, Hook3, Gm45692, Thap1, Dlc1, Tusc3, Lrp2bp, Ankrd37, Cdkn2aip, E030037K01Rik, Wwc2, Tmem192, Gm45242, Pgpep1, ENSMUSG00000080058, Ifi30, ENSMUSG00000110575,
Colgalt1, Ap1m1, Slc35e1, ENSMUSG00000097000, Tom1, Gab1, ENSMUSG00000109587, Tbc1d9, ENSMUSG00000074228, Scoc, Prkaca, Brme1, Cc2d1a, Dhps, Vps35, Orc6, Dnaja2, Nod2, Chd9, Gm6658, Amfr, Gm45774, Ccdc102a, Zfp319, Usb1,
Cfap263, Pdp2, Nol3, Zdhhc1, Cenpt, Zfp90, Utp4, Derpc, Vps4a, Gm16208, Glg1, Znrf1, 1700030J22Rik, Gan, Dnaaf1, Hsdl1, Usp10, ENSMUSG00000092329, Slc7a5, ENSMUSG00000074052, Vps9d1, Zfp276, Tcf25, Ccsap, Arv1,
Ttc13, Sprtn, Exoc8, Birc3, Vstm5, Zfp560, ENSMUSG00000110910, Zfp26, Fdx2, Gm49373, Ccdc159, Tmem205, Anln, Rp9, Cdon, Clmp, Ift46, Rdx, Ddx10, Sin3a, Csk, Myo9a, Senp8, Aagab, Iqch,
Trip4, Ppib, Usp3, Rps27l, Leo1, Slc17a5, Morf4l1, Plod2, B430319G15Rik, U2surp, Gm28424, ENSMUSG00000100825, Atp1b3, Rasa2, Cep63, Anapc13, Aste1, Nek11, Mapkapk3, Impdh2, Gm49209, Ip6k2, Nckipsd, Smarcc1, Nradd,
Nbeal2, Lrrfip2, Dync1li1, Wdr48, Gm2449, Ano10, 9530059O14Rik, 1110059G10Rik, Kif15, Cdk16, Rap2c, Gdi1, Msn, Rlim, Prdx4, Tceanc, Vcpip1, Gm39590, Smap1, Fam168b, Sema4c, Eif5b, Txndc9, Slc67a2, Mfsd6,
Coq10b, ENSMUSG00000103030, Mars2, Acadl, Tns1, 1700067G17Rik, Cops8, Serpinb5, Ptpn4, Tmem177, Slc35f5, Lemd1, Arl8a, Rnf2, Vamp4, Kifap3, Dedd, Igsf8, Hnrnpu, Parp1, Trp53bp2, ENSMUSG00000073482, Mtarc2, Smyd2, Atf3,
Lamb3, Cr1l, Ccdc28a, ENSMUSG00000096977, Ahi1, Nt5dc1, Mfsd4b3-ps, Cep57l1, Mcu, Slc29a3, Reep3, Gnaz, Mmp11, Chchd10, Ube2g2, Cstb, Plpp2, Bsg, Gm25794, Med16, ENSMUSG00000095023, Fam174c, Pcsk4, Reep6, Btbd2,
Zbtb7a, Nopchap1, Socs2, Pawr, Osbpl8, Phlda1, Rab21, ENSMUSG00000112301, Yeats4, Gm48772, Slc35e3, Cand1, Helb, Irak3, ENSMUSG00000112237, Usp15, ENSMUSG00000099088, Gm4129, Atp23, Myl6b, Pa2g4, Osbp2, Ascc2, Nf2, Gas2l1,
Tbrg4, Tns3, Fignl1, Fbxo48, Eldr, Sanbr, Cimip6, Ubtd2, Thg1l, Trim7, Tbc1d9b, Mrnip, Maml1, Clk4, Msantd5l, Cdkl3, ENSMUSG00000087347, Arf1, Tom1l2, Drc3, Mief2, Mir5100, Natd1, Epn2, Ulk2,
Ntn1, Per1, Phf23, Med11, Smtnl2, Sgsm2, Coro6, Bltp2, Nme2, Itga3, Snf8, Msl1, Jup, Plekhh3, Ifi35, Lsm12, Slc25a39, Fam171a2, Dcakd, Ddx5, Cep95, Bptf, Cep112, Arsg, Slc16a6,
Wipi1, Cdc42ep4, Nherf1, Jpt1, Jmjd6, Mettl23, P4hb, Arhgdia, ENSMUSG00000102881, Mfsd2b, Gm49326, Cpsf3, ENSMUSG00000062352, Adi1, Cbll1, Gm29541, Ahr, Gm48236, Scfd1, Arhgap5, Arf6, ENSMUSG00000052673, Nin, Hspa2, 4930426I24Rik,
Vti1b, Numb, Aldh6a1, Lin52, Tmed10, Gm47819, Zc3h14, Eml5, Atg2b, Gskip, Ccdc85c, Evl, Eif5, Zbtb42, Brf1, 9230104M06Rik, Crip2, Crip1, Sp4, Gtpbp4, Larp4b, Tbce, Trim27, Nkapl, H4c1,
Cdyl, Adtrp, Gfod1, Fam8a1, Ninj1, Spin1, Arl10, Isca1, ENSMUSG00000089875, Tut7, ENSMUSG00000114354, Pdcd6, Mctp1, Tbca, Hexb, Fcho2, Dimt1, Elovl7, Nnt, ENSMUSG00000116207, Oxsm, Saysd1, Pofut4, Il17rb, Chdh,
Ktn1, Haus4, Irf9, Atp12a, Cpap, Parp4, Spata13, Dleu2, Rnaseh2b, Dpysl2, Gm5464, Sorbs3, Gtf2f2, Rgcc, Diaph3, Tdrd3, Klf5, ENSMUSG00000054391, Cln5, Tm9sf2, ENSMUSG00000085615, Clybl, Osmr, Rai14, 4930556M19Rik,
Dap, Marchf6, Stk3, Tmem74, Utp23, Ext1, Has2os, Tbc1d31, Mtss1, Sqle, ENSMUSG00000093387, Ago2, Gfus, Iqank1, Smpd5, Rpl8, Zfp647, Gga1, Kdelr3, Mief1, Rps19bp1, ENSMUSG00000080527, Tef, A4galt, 5031439G07Rik,
Siral2, Zbed4, Tubgcp6, Lmbr1l, Tuba1a, Gm49450, 4930578M01Rik, Fmnl3, Tmbim6, Cox14, Dip2b, Atf1, Dazap2, ENSMUSG00000097093, Sp1, Atf7, ENSMUSG00000052414, Anks3, Dnaaf8, Hapstr1, Abcc1, Mzt2, Hic2, Gm49573, Smpd4,
Klhl22, Rtn4r, Comt, Txnrd2, Dvl3, Gm16618, Ncbp2, Ncbp2as2, Tnk2, Rubcn, Itgb5, Ccdc14, Eaf2, Golgb1, Gm49599, ENSMUSG00000022639, Usp25, Mrps6, Slc5a3, Gm49711, Vps26c, Serac1, Gtf2h5, Psmb1, Paqr4,
Tbc1d24, Abca3, Pkd1, Noxo1, Gfer, Jpt2, Lmf1, Fkbp5, Kctd20, ENSMUSG00000117080, Rnf8, ENSMUSG00000098374, ENSMUSG00000117376, Zfand3, Gm50019, Sik1, Cyp4f39, Cyp4f13, Ppp1r18, Ptk7, Gm20517, Bysl, Med20, Sgo1, Ptprs,
Gm49887, Washc1, Zbtb14, Gm49909, Slc30a6, Fez2, Strn, Prkd3, Srsf7, Ttc39d, Gm10190, ENSMUSG00000117414, Ston1, Mettl4, 2700099C18Rik, ENSMUSG00000097440, Lama3, B4galt6, Asxl3, Rprd1a, Slc39a6, Paip2, Gm50163, Ube2d2a, Ndfip1,
Commd10, ENSMUSG00000117588, Tnfaip8, Slc12a2, Dctn4, Csnk1a1, Ablim3, Napg, Chmp1b, Gm50169, Afg3l2, Zbtb7c, Zfp516, Ptgr3, Kmt5b, Aip, Tmem134, Tbc1d10c, Ppp1ca, Gm50251, Kdm2a, Znrd2, Gm50387, Sac3d1, Naa40,
Rcor2, Rtn3, Nxf1, Lrrn4cl, Eef1g, Ahnak, Vps37c, Tle4, Gnaq, Vps13a, ENSMUSG00000046388, Zfand5, Cdc37l1, Jak2, Ranbp6, Uhrf2, Cpeb3, Frat2, Hps1, Gm16244, Erlin1, Ldb1, Wbp1l, Neurl1a, Mxi1,
Dusp5, Gm50394, Tcf7l2, ENSMUSG00000092655, Csf2ra, Optn, Pfkfb3, Etl4, Nacc2, Pmpca, Entr1, Surf4, Stkld1, Ddx31, Gtf3c4, Odf2, Pkn3, BC005624, Usp20, Aif1l, St6galnac6, Tor2a, Mvb12b, ENSMUSG00000081421, Dab2ip,
Rabgap1, Nr4a2, Wdsub1, Stk39, Gpr155, ENSMUSG00000087176, Selenoh, Cnot12, Ptprj, ENSMUSG00000091037, Celf1, Dgkz, Depdc7, Mpped2, Hypk, Serinc4, Secisbp2l, Rnf24, Smox, Cds2, Macrod2, Slc52a3, Trp53inp2, Ncoa6, Epb41l1,
Dlgap4, 4930405A21Rik, Ube2c, ENSMUSG00000086453, Zfp335, Zfp335os, Arfgef2, Pmepa1, Pmepa1os, Dido1, Gid8, Zbtb46, Rgs19, Mrps28, Fndc3b, Atp11b, Larp1b, Rab33b, Gm38160, Exosc8, Alg5, Rnf13, 4931440P22Rik, Mir8120, Mfsd1,
Kpna4, Mnd1, Glt28d2, Gm37240, ENSMUSG00000106508, Dclk2, Rusc1, Fdps, ENSMUSG00000105204, Hcn3, Slc27a3, Mindy1, Mir7014, H4c14, Pde4dip, Magi3, Cttnbp2nl, Ddx20, Rbm15, Tmem167b, Rnpc3, Agl, Arhgap29, Fnbp1l, Mcub,
Ints12, Gstcd, Ppp3ca, Asph, ENSMUSG00000092724, Decr1, Ccnc, Fbxl4, Ube2j1, 4933421O10Rik, Akirin2, Dnaja1, Mir207, Smu1, Dcaf12, Myorg, Dnajb5, Tln1, Creb3, Slc25a51, Rad23b, Atp6v1g1, Cdk5rap2, Plin2, Dennd4c,
Mllt3, Gm12631, Tusc1, Cachd1, Glis1, ENSMUSG00000092723, Eps15, Mob3c, ENSMUSG00000098491, Dynlt4, Rps8, Snord55, Tmem53, Armh1, Slc2a1, Exo5, Mycl, Zc3h12a, Nhsl3, Khdrbs1, Nkain1, Rab42, Trnp1, Hmgn2, Man1c1,
Gale, Asap3, Zfp46, Luzp1, Otud3, Szrd1, Fblim1, Tmem51, Kazn, ENSMUSG00000028590, Mfn2, Mthfr, Clcn6, Per3, Plekhg5, Hes3, Ski, Ssu72, Ccnl2, Dvl1, Gatad1, Sema3c, 5031425E22Rik, Ube3c, Hadha,
Hadhb, Agbl5, Ost4, Krtcap3, Nelfa, Tnip2, Slc75a1, Rgs12, Tbc1d14, Zbtb49, Lyar, Wdr1, Rab28, Gm43184, Gm43183, Anapc4, Tbc1d19, Ube2k, Tmem33, Gm40314, Slain2, ENSMUSG00000052154, 1700071G01Rik, Fryl, Uba6,
Mrpl1, Bmp2k, Gm9484, Hnrnpdl, Klhl8, Pole, Pxmp2, E130006D01Rik, Acads, Dynll1, ENSMUSG00000086368, Gm13832, Pxn, Rab35, 1110006O24Rik, Wsb2, Slc8b1, P2rx4, Gm43412, Diablo, Denr, Kmt5a, Ddx55, Slc15a4, Gm43474
